Organism: Homo sapiens
Source: Harmonizome dataset COMPARTMENTS Curated Protein Localization Evidence Scores 2025
Set type: cellular component
Association: protein-cellular component associations by integrating evidence from manual literature curation
Measurement: association by literature curation

Genes (15):
POLR1A, POLA1, POLA2, POLR1B, POLD2, RPA3, RPA4, POLD3, PRIM2, PRIM1, DONSON, POLD1, PCNA, MCM3, POLD4

Set: Replisome
A multi-component enzymatic machine at the replication fork which mediates DNA replication. Includes DNA primase, one or more DNA polymerases, DNA helicases, and other proteins. (Gene Ontology, GO_0030894)
Link: http://amigo.geneontology.org/amigo/term/GO:0030894
